RRP15
Homo sapiens, Enrichr library huMAP

Set type: proteins that physically interact with the named protein or belong to its complex
Resource: http://proteincomplexes.org/

Genes (106):
BOP1, BRIX1, CCDC137, CCDC86, CHLSN, DDX18, DDX21, DDX24, DDX27, DDX31, DDX54, DHX30, DHX57, DKC1, EBNA1BP2, FTSJ3, FYTTD1, GAR1, GLYR1, GNL2, GNL3, GTPBP4, GZF1, HP1BP3, KRI1,
KRR1, LARP1, LLPH, LYAR, MOV10, MRPS22, MRPS26, MRTO4, MYBBP1A, NIFK, NIP7, NKRF, NOC2L, NOC3L, NOL12, NOLC1, NOP10, NOP53, NOP56, NOP58, NSA2, NSD2, NVL, PES1, POP1,
PPAN, PURA, RBM28, RBM34, REXO4, RPF2, RPL10A, RPL13, RPL14, RPL15, RPL17, RPL18A, RPL23, RPL23A, RPL26, RPL26L1, RPL3, RPL30, RPL31, RPL36, RPL37A, RPL4, RPL6, RPL7, RPL8,
RPL9, RPLP0, RPLP2, RPS15A, RPS19, RPS24, RPS25, RPS3A, RPS4X, RPS7, RPS8, RPS9, RRP12, RRP8, RRS1, RSL1D1, SDAD1, STAU1, STAU2, SUPT16H, SURF6, TENT4B, TTF1, WDR36, XRN2,
YBX1, ZBTB24, ZC3HAV1, ZNF22, ZNF512, ZNF771
